Gene set: SUZ12
Species: Homo sapiens
Database: Enrichr library Enrichr Submissions TF-Gene Coocurrence
Set type: genes that most often occur with a transcription factor in gene lists submitted by users
Resource: http://amp.pharm.mssm.edu/Enrichr

Genes (299):
ACTB, ACTR2, AHCTF1, ANLN, ANP32E, ARID1A, ARID4B, ASPM, ATAD2, ATM, ATRX, AURKA, AURKB, BARD1, BCLAF1, BHLHE40, BIRC5, BMI1, BPTF, BRCA1, BUB1, CANX, CBFB, CBX3, CBX5,
CCNA2, CCNB1, CCNB2, CCND1, CCND2, CCNE2, CD2AP, CDC20, CDC25A, CDK1, CDK2, CDK4, CDK6, CDKN1A, CEBPZ, CELSR1, CENPF, CHD1, CHD9, CHEK1, CHEK2, CKS2, CLTC, CREB1, CREBBP,
CSE1L, CSNK1A1, CTCF, CTDSP2, CTNNB1, DDR2, DDX17, DDX18, DDX21, DDX3X, DDX5, DEK, DHX15, DHX9, DNMT1, E2F3, ECT2, EED, EGR1, EIF1, EIF3A, EIF3E, EIF4A2, EIF4G2, EIF5,
EP300, EPRS1, EZH2, FANCA, FBXO11, FEM1C, FUBP1, FXR1, G3BP1, GAPDH, GMNN, GNAS, GPI, GSK3B, GTPBP4, H2AX, H2AZ1, HAT1, HDAC1, HDAC2, HELLS, HIF1A, HMGB1, HMGB2, HMMR,
HNRNPA2B1, HNRNPAB, HNRNPC, HNRNPD, HNRNPH1, HNRNPK, HNRNPM, HNRNPR, HNRNPU, HOOK1, HOOK2, HSP90AA1, HSP90AB1, HSP90B1, HSPA4, HSPA8, HSPA9, HSPD1, HSPH1, IPO7, JARID2, JUN, KDM1A, KIF11, KIF23,
KIF5B, KPNA2, KPNB1, KRAS, LBR, LCOR, LMNB1, LRIG1, LUC7L3, MAD2L1, MAP3K1, MAPK1, MATR3, MBNL1, MCM2, MCM3, MCM4, MCM5, MCM6, MCM7, MDM2, MGA, MIS18BP1, MKI67, MRPS12,
MRPS7, MSH2, MSH6, MTDH, MTF2, MTHFD2, MYBL2, MYC, MYH9, NAA15, NAP1L1, NASP, NCAPG, NCOA3, NF1, NFE2L2, NIPBL, NOP58, NPM1, NR3C1, NUCKS1, NUCLEOLIN, NUFIP2, NUP153, NUSAP1,
OSBPL8, PABPC1, PAICS, PAPOLA, PARP1, PBRM1, PCM1, PCNA, PDPK1, PDS5A, PDS5B, PHIP, PIK3R1, PKN1, PLK1, PNN, POLR1B, POLR1G, POLR2A, PPP1CB, PPP1CC, PRC1, PRNP, PRPF40A, PSIP1,
PTBP3, PTEN, PTGES3, PTMA, PUM1, PUM2, PXDN, RACGAP1, RAD21, RAD23B, RAN, RANBP2, RASA1, RB1, RBBP4, RBM25, RBM39, RBPJ, RFC4, RFC5, RIF1, ROCK1, ROCK2, RRM1, RRM2,
RTN4, SCAF11, SERBP1, SET, SF3B1, SFPQ, SGK1, SIN3A, SIRT1, SKP2, SLC38A2, SMAD2, SMAD4, SMARCA4, SMARCA5, SMARCC1, SMC1A, SMC2, SMC3, SMC4, SMCHD1, SMG1, SP1, SP3, SRCAP,
SRSF1, SRSF11, SRSF2, SRSF3, SRSF7, SSB, STAG2, STAT3, STMN1, SYNCRIP, TAOK1, TARDBP, TBL1XR1, TCF4, TFDP1, TFRC, TMPO, TNPO1, TOP1, TOP2A, TOP2B, TOPBP1, TPR, TPX2, TRA2B,
TRAF3, TRIM28, TRIM33, TRIP12, TUBA1B, TUBB, TXNIP, U2SURP, UBE2C, UBE2D3, UBR5, UHRF1, USP1, USP7, VIM, VRK1, WNK1, WSB1, XPO1, YWHAQ, YWHAZ, YY1, ZMYM2, ZNF148
